Organism: Homo sapiens
Source: miEAA, GO Annotations indirect mature

microRNAs (32):
- hsa-miR-1277-5p
- hsa-miR-129-5p
- hsa-miR-1305
- hsa-miR-15a-5p
- hsa-miR-15b-5p
- hsa-miR-16-5p
- hsa-miR-181a-5p
- hsa-miR-181b-5p
- hsa-miR-181c-5p
- hsa-miR-181d-5p
- hsa-miR-190a-3p
- hsa-miR-195-5p
- hsa-miR-26a-1-3p
- hsa-miR-26a-5p
- hsa-miR-26b-5p
- hsa-miR-369-3p
- hsa-miR-374a-5p
- hsa-miR-374b-5p
- hsa-miR-3924
- hsa-miR-410-3p
- hsa-miR-4268
- hsa-miR-4448
- hsa-miR-4796-5p
- hsa-miR-484
- hsa-miR-486-3p
- hsa-miR-5011-5p
- hsa-miR-5692b
- hsa-miR-5692c
- hsa-miR-615-3p
- hsa-miR-654-3p
- hsa-miR-6772-3p
- hsa-miR-6856-3p

microRNA set: positive regulation of glucosylceramide catabolic process (GO:2000753)
